MP_DECREASED_TESTES_SECRETION
Mus musculus, MSigDB 2026.2.Mm, Mammalian Phenotype Ontology

reduction in the production and/or release of hormones from testicular tissue

Exact source: MP:0014269

Members (11):
- Lhcgr (luteinizing hormone/choriogonadotropin receptor)
- Bmi1 (Bmi1 proto-oncogene, polycomb ring finger)
- Nkx2-1 (NK2 homeobox 1)
- Ghr (growth hormone receptor)
- Gal (galanin and GMAP prepropeptide)
- Vip (vasoactive intestinal polypeptide)
- Adra1b (adrenergic receptor, alpha 1b)
- Csf1r (colony stimulating factor 1 receptor)
- Sirt1 (sirtuin 1)
- Tnf (tumor necrosis factor)
- Gsx1 (GS homeobox 1)
